Disease: congenital diarrhea
Species: Xenopus laevis
Database: Alliance of Genome Resources disease annotations
Description: A diarrhea that is characterized by frequent loose or liquid bowel movements where the disease is present from birth.
Identifier: DOID:0060774
Parent terms: is a physical disorder; is a diarrhea
Child terms with annotated genes: congenital secretory chloride diarrhea 1 (4); microvillus inclusion disease (2); congenital diarrhea 5 with tufting enteropathy (2); congenital secretory sodium diarrhea 8 (1); congenital diarrhea 7 with exudative enteropathy (1); congenital malabsorptive diarrhea 4 (2); congenital diarrhea 6 (2); congenital secretory sodium diarrhea 3 (2)
Evidence codes: IEA electronic annotation

Associated genes (9):
- myo1a.L (myosin IA L homeolog): implicated via orthology, IEA based on MYO1A (Hsa)
- wnt2b.L (Wnt family member 2B L homeolog): implicated via orthology, IEA based on WNT2B (Hsa)
- stx3.L (syntaxin 3 L homeolog): implicated via orthology, IEA based on STX3 (Hsa)
- plvap.L (plasmalemma vesicle associated protein L homeolog): implicated via orthology, IEA based on PLVAP (Hsa)
- acsl5.L (acyl-CoA synthetase long chain family member 5 L homeolog): implicated via orthology, IEA based on ACSL5 (Hsa)
- grwd1.L (glutamate-rich WD repeat containing 1 L homeolog): implicated via orthology, IEA based on GRWD1 (Hsa)
- grwd1.S (glutamate-rich WD repeat containing 1 S homeolog): implicated via orthology, IEA based on GRWD1 (Hsa)
- myo1a.S (myosin IA S homeolog): implicated via orthology, IEA based on MYO1A (Hsa)
- plvap.S (plasmalemma vesicle associated protein S homeolog): implicated via orthology, IEA based on PLVAP (Hsa)

Further genes annotated to more specific terms (16):
dgat1.L, epcam.L, epcam.S, gucy2c.L, gucy2c.S, myo5b.L, myo5b.S, neurog3.L, neurog3.S, slc26a3.2.L, slc26a3.2.S, slc26a3.3.L, slc26a3.3.S, slc9a3.L, spint2.L, spint2.S
